Relations of Homo sapiens PKN2 in curated interaction databases, through Pathway Commons

PKN2 interacts with ACBD3 (BioGRID) [PMID 26344197]; AHSA1 (BioGRID) [PMID 22504172]; AKT1 (BioGRID/HPRD) [PMID 10926925]; ANAPC2 (BioGRID) [PMID 34079125]; ANKFY1 (BioGRID) [PMID 36736316]; ANXA1 (IntAct/BioGRID) [PMID 32707033]; ATP2A2 (IntAct/BioGRID) [PMID 26496610]; ATP5PB (BioGRID) [PMID 33961781]; BRD7 (IntAct) [PMID 10526152]; BTF3 (IntAct/BioGRID) [PMID 26496610]; CAMKV (IntAct/BioGRID) [PMID 28514442, 33961781]; CAPZB (BioGRID) [PMID 35271311]; CASP3 (HPRD) [PMID 9368003]; CCDC136 (IntAct/BioGRID) [PMID 21900206]; CCNB1 (BioGRID) [PMID 33961781]; CCNF (BioGRID) [PMID 36114006]; CCT6A (BioGRID) [PMID 26344197]; CDC42 (BioGRID) [PMID 31871319]; CDC5L (IntAct/BioGRID) [PMID 20467437]; CDH1 (BioGRID) [PMID 25468996]; CEBPA (BioGRID) [PMID 18239623]; CENPJ (IntAct/BioGRID) [PMID 26638075]; CEP128 (IntAct/BioGRID) [PMID 26638075]; CEP162 (IntAct/BioGRID) [PMID 26638075]; CEP19 (IntAct/BioGRID) [PMID 26638075].
PKN2 interacts with CEP44 (IntAct/BioGRID) [PMID 26638075]; CES2 (BioGRID) [PMID 33961781]; CETN1 (IntAct/BioGRID) [PMID 28514442, 33961781]; CETN2 (IntAct/BioGRID) [PMID 26638075, 35271311]; CFTR (IntAct) [PMID 36012204]; CHGB (IntAct/BioGRID) [PMID 21900206]; CKAP4 (IntAct/BioGRID) [PMID 26496610]; CTNNA3 (BioGRID) [PMID 33961781]; CYP1A1 (BioGRID) [PMID 26186194]; DARS1 (IntAct/BioGRID) [PMID 26496610]; DEF8 (IntAct/BioGRID) [PMID 28514442, 33961781]; DFFB (IntAct/BioGRID) [PMID 28514442, 33961781]; DNAJC5 (BioGRID) [PMID 33957083]; DNAJC8 (BioGRID) [PMID 33961781]; EEF1A1 (IntAct/BioGRID) [PMID 21900206]; EEF1D (IntAct/BioGRID) [PMID 26496610]; EEF1E1 (IntAct/BioGRID) [PMID 26496610]; EEF1G (IntAct/BioGRID) [PMID 26496610]; EFTUD2 (BioGRID) [PMID 28515276]; EIF3G (IntAct/BioGRID) [PMID 21900206]; ELAVL1 (BioGRID) [PMID 19322201]; EP300 (BioGRID) [PMID 33742100]; EPRS1 (IntAct/BioGRID) [PMID 26496610]; ERLIN1 (IntAct/BioGRID) [PMID 26496610]; EZR (IntAct/BioGRID) [PMID 29568061].
PKN2 interacts with FAM193B (IntAct/BioGRID) [PMID 21900206]; FAS (IntAct) [PMID 11884147]; FGFR1 (IntAct/BioGRID) [PMID 35384245]; FKBP5 (BioGRID) [PMID 35271311]; FRMPD2 (IntAct/BioGRID) [PMID 26186194, 28514442, 33961781]; GOPC (IntAct/BioGRID) [PMID 28514442, 33961781]; HAVCR2 (IntAct/BioGRID) [PMID 28514442, 33961781]; HDAC5 (IntAct/BioGRID) [PMID 20188095]; HECW2 (BioGRID) [PMID 24163370]; HNF4A (BIND) [PMID 14988562]; HSCB (IntAct/BioGRID) [PMID 28380382]; HSP90AA1 (IntAct/BioGRID) [PMID 22939624, 25036637]; HSP90AB1 (IntAct) [PMID 22939624]; HSPB1 (IntAct/BioGRID) [PMID 32707033]; IARS1 (IntAct/BioGRID) [PMID 26496610]; IL18BP (HPRD) [PMID 10818102]; INSYN1 (BioGRID) [PMID 33961781]; JUNB (BioGRID) [PMID 33961781]; KARS1 (IntAct/BioGRID) [PMID 26496610]; KCNE3 (BioGRID) [PMID 33961781]; KCNK3 (IntAct) [PMID 36012204]; KDM4B (BioGRID) [PMID 33961781]; KIF14 (BioGRID) [PMID 31586073]; KRAS (BioGRID) [PMID 34079125]; KTN1 (IntAct/BioGRID) [PMID 26496610].
PKN2 interacts with LAMP1 (IntAct/BioGRID) [PMID 29568061]; LARS1 (IntAct/BioGRID) [PMID 26496610]; LGALS7 (IntAct/BioGRID) [PMID 28514442, 32707033, 33961781]; LGALS7B (IntAct/BioGRID) [PMID 28514442, 32707033, 33961781]; LRRK2 (IntAct) [PMID 31046837]; LSM2 (BioGRID) [PMID 26344197]; LSM3 (BioGRID) [PMID 26344197]; LSM4 (BioGRID) [PMID 26344197]; LSM6 (BioGRID) [PMID 26344197]; LSM7 (BioGRID) [PMID 26344197]; MARS1 (IntAct/BioGRID) [PMID 26496610]; MAX (BIND) [PMID 12808131]; MBOAT7 (IntAct/BioGRID) [PMID 26496610]; MILR1 (BioGRID) [PMID 33961781]; MOB1B (BioGRID) [PMID 33961781]; MTNR1B (IntAct) [PMID 26514267]; MYC (BIND/BioGRID) [PMID 12808131, 29467282]; MYO9B (IntAct/BioGRID) [PMID 21900206]; NAA40 (BioGRID) [PMID 33916271]; NCCRP1 (IntAct/BioGRID) [PMID 32707033]; NCK1 (BioGRID/HPRD) [PMID 8910519, 10026169]; NCK2 (IntAct/BioGRID/HPRD) [PMID 10026169, 16752908]; NEDD4 (BioGRID) [PMID 19953087]; NPRL2 (BioGRID) [PMID 33961781]; NRAS (BioGRID) [PMID 30639242].
PKN2 interacts with PARD3 (BioGRID) [PMID 34079125]; PARP1 (BioGRID) [PMID 35013556]; PCM1 (IntAct/BioGRID) [PMID 26638075]; PDCD11 (BioGRID) [PMID 35271311]; PDK1 (IntAct/BioGRID) [PMID 10753910, 17110931]; PDLIM4 (IntAct) [PMID 11884147]; PDPK1 (BIND/BioGRID/HPRD) [PMID 10753910, 10764742, 11781095]; PHKA2 (BioGRID) [PMID 33961781]; PKHD1 (BioGRID) [PMID 34079125]; PKN1 (BioGRID) [PMID 35271311]; PLCG1 (BioGRID/HPRD) [PMID 8910519]; PLEKHA4 (BioGRID) [PMID 31091453]; PNMA2 (IntAct/BioGRID) [PMID 32707033, 33961781]; PPIAL4G (IntAct/BioGRID) [PMID 28514442, 33961781]; PPIB (IntAct/BioGRID) [PMID 30021884]; PPM1B (BioGRID) [PMID 26344197]; PRKN (BioGRID) [PMID 35256949, 35509820]; PSMA5 (BioGRID) [PMID 34831298]; PTEN (BioGRID) [PMID 15717329]; PTPN13 (IntAct/BioGRID/HPRD) [PMID 11356191]; RABL3 (IntAct/BioGRID) [PMID 26496610]; RAC1 (BioGRID) [PMID 31871319]; RAC2 (BioGRID) [PMID 31871319]; RARS1 (IntAct/BioGRID) [PMID 26496610]; RET (BioGRID) [PMID 26638075].
PKN2 interacts with RHOA (IntAct/BioGRID/HPRD) [PMID 8910519, 9446575, 28514442, 31871319, 33961781, 34591642]; RHOB (BioGRID) [PMID 31871319, 34079125]; RHOC (BioGRID) [PMID 31871319]; RHOD (BioGRID) [PMID 31871319]; RHOF (BioGRID) [PMID 31871319]; RHOG (BioGRID) [PMID 31871319]; RHOH (BioGRID) [PMID 31871319]; RHOJ (BioGRID) [PMID 31871319]; RHOV (BioGRID) [PMID 31871319]; RICTOR (BioGRID) [PMID 35973513]; RND2 (BioGRID) [PMID 31871319]; RPE (BioGRID) [PMID 26344197]; RPL35A (BioGRID) [PMID 33961781]; RPS6KA1 (IntAct) [PMID 25513777]; RUFY1 (IntAct/BioGRID) [PMID 26496610]; SERPINB3 (IntAct/BioGRID) [PMID 32707033]; SERPINB4 (IntAct/BioGRID) [PMID 32707033]; SFN (IntAct/BioGRID) [PMID 32707033]; SGPL1 (IntAct/BioGRID) [PMID 26496610]; SKAP1 (BioGRID) [PMID 26186194]; SNW1 (IntAct/BioGRID) [PMID 20467437]; SOAT1 (IntAct/BioGRID) [PMID 26496610]; STAU1 (BioGRID) [PMID 36232890]; STIP1 (BioGRID) [PMID 33239621]; SUMO2 (BioGRID) [PMID 32786267].
PKN2 interacts with TAF1 (BIND) [PMID 12808131]; TANK (IntAct/BioGRID) [PMID 30561431]; TBC1D9 (BioGRID) [PMID 33961781]; TGFBR2 (IntAct/BioGRID) [PMID 26186194, 28514442, 33961781]; TGM2 (BioGRID) [PMID 33961781]; THBS3 (BioGRID) [PMID 26186194]; TIPARP (BioGRID) [PMID 35439318]; TMUB1 (IntAct/BioGRID) [PMID 26496610]; TRADD (IntAct/BioGRID) [PMID 30561431]; TRAM1 (IntAct/BioGRID) [PMID 26496610]; TRIM67 (BioGRID) [PMID 36215168]; TRIP6 (IntAct) [PMID 10826496]; TRMT1L (IntAct/BioGRID) [PMID 26496610]; TULP3 (BioGRID) [PMID 33187986]; UBXN6 (BioGRID) [PMID 33961781]; UNK (BioGRID) [PMID 25737280]; USP11 (IntAct/BioGRID) [PMID 19615732, 33567341]; VAPB (IntAct/BioGRID) [PMID 26496610]; VARS1 (IntAct/BioGRID) [PMID 26496610]; VCP (BioGRID) [PMID 23383273, 29540532]; VIRMA (BioGRID) [PMID 29507755]; VPS33A (BioGRID) [PMID 29778605]; WDR20 (IntAct/BioGRID) [PMID 19615732]; WDR74 (IntAct/BioGRID) [PMID 26496610]; YWHAG (BioGRID) [PMID 36736316].
PKN2 interacts with ZBTB2 (BioGRID) [PMID 33961781]; ZNF524 (BioGRID) [PMID 33961781]; ZNF747 (BioGRID) [PMID 33961781]; ZNF785 (IntAct/BioGRID) [PMID 28514442, 33961781]; ZNF8 (BioGRID) [PMID 33961781]; ZRANB1 (BioGRID) [PMID 35944360].